# deoxyribonucleotide catabolic process (GO:0009264)

Organism: Mus musculus
Source: miEAA, GO Annotations indirect mature

microRNAs (6):
mmu-miR-882, mmu-miR-335-5p, mmu-miR-185-5p, mmu-miR-1943-5p, mmu-miR-3473a, mmu-miR-541-5p
